Set: noxa
Species: Homo sapiens
Database: Harmonizome dataset GeneRIF Biological Term Annotations
Set type: biological term
Association: gene-biological term associations from literature-supported statements describing functions of genes
Measurement: association by literature curation

Genes (46):
- FOXO3 (forkhead box O3)
- ATF4 (activating transcription factor 4)
- UCHL1 (ubiquitin C-terminal hydrolase L1)
- CDK5 (cyclin dependent kinase 5)
- E2F1 (E2F transcription factor 1)
- CXCR4 (C-X-C motif chemokine receptor 4)
- BMF (Bcl2 modifying factor)
- HIF1A (hypoxia inducible factor 1 subunit alpha)
- SMARCB1 (SWI/SNF related BAF chromatin remodeling complex subunit B1)
- PAX3 (paired box 3)
- FOXO1 (forkhead box O1)
- TP73 (tumor protein p73)
- BAK1 (BCL2 antagonist/killer 1)
- IFNB1 (interferon beta 1)
- TIMP1 (TIMP metallopeptidase inhibitor 1)
- DIABLO (diablo IAP-binding mitochondrial protein)
- EIF2A (eukaryotic translation initiation factor 2A)
- BOK (BCL2 family apoptosis regulator BOK)
- BCL2L11 (BCL2 like 11)
- XAF1 (XIAP associated factor 1)
- MMP2 (matrix metallopeptidase 2)
- MMP9 (matrix metallopeptidase 9)
- MCL1 (MCL1 apoptosis regulator, BCL2 family member)
- BAX (BCL2 associated X, apoptosis regulator)
- TP63 (tumor protein p63)
- CASP3 (caspase 3)
- IRF3 (interferon regulatory factor 3)
- ESR1 (estrogen receptor 1)
- BECN1 (beclin 1)
- TIMP2 (TIMP metallopeptidase inhibitor 2)
- TP53 (tumor protein p53)
- RB1 (RB transcriptional corepressor 1)
- CASP7 (caspase 7)
- SP1 (Sp1 transcription factor)
- NUDT1 (nudix hydrolase 1)
- NR3C1 (nuclear receptor subfamily 3 group C member 1)
- BBC3 (BCL2 binding component 3)
- MDM2 (MDM2 proto-oncogene)
- STAT3 (signal transducer and activator of transcription 3)
- HUWE1 (HECT, UBA and WWE domain containing E3 ubiquitin protein ligase 1)
- BCL2L1 (BCL2 like 1)
- PMAIP1 (phorbol-12-myristate-13-acetate-induced protein 1)
- TNFSF10 (TNF superfamily member 10)
- IFNG (interferon gamma)
- PDX1 (pancreatic and duodenal homeobox 1)
- MIR200C (microRNA 200c)
